# Obesity due to melanocortin 4 receptor deficiency ORPHA:71529

Organism: Homo sapiens
Source: Enrichr library Orphanet Augmented 2021
Set type: genes associated with a disease
Resource: http://www.orphadata.org/

Genes (101):
ABCG4, ACTL6B, ADGRA1, ADGRB3, APLP1, ARNT2, ASIC2, ASTN1, ATP2B3, ATP6V1G2, BRINP1, BRSK1, C11orf87, CA10, CACNG7, CCDC184, CDK5R2, CELF3, CEND1, CHN1, CLIP3, CLVS2, CNTN5, CSRNP3, DGKI,
DUSP26, ELAVL3, EPHA5, FAIM2, FBLL1, FGF14, FMN2, FRMPD4, FSTL5, GABBR2, GABRA5, GABRG2, GAP43, GRIA2, GRIA3, GRM5, HPCA, HTR5A, INA, KCNA4, KCNC1, KCTD16, KIAA1549L, KIF5A, LRRTM1,
LY6H, MAB21L1, MAP1A, MAP6, MC4R, MMD2, NACAD, NCAN, NEFM, NELL1, NEUROD6, NSG2, NXPH1, OLFM3, OPCML, PAK5, PLPPR4, PLPPR5, PPFIA2, PSD2, PURG, REEP2, RGS4, RGS7, RGS8,
SCG2, SCN2A, SCRT1, SLC17A6, SLC32A1, SLITRK1, SLITRK2, SNAP25, SNAP91, SNCB, SPHKAP, ST6GALNAC5, STMN2, STMN4, SYT1, SYT4, TAGLN3, TCEAL7, TMEFF2, TMEM151B, TMEM196, TMEM35A, TMEM59L, TRAPPC13P1, TTC9B,
ZNF536
